Organism: Homo sapiens
Source: Orphanet rare diseases and associated genes

Associated genes (1):
- FOXP2 (forkhead box P2): role in the phenotype, PMID:17330859 PMID:22144704

Disease: 7q31 microdeletion syndrome
7q31 microdeletion syndrome is a rare chromosomal anomaly characterized by speech and language disorder, predominantly presenting as an apraxia of speech, sometimes associated with oral motor dyspraxia, dysarthria, receptive and expressive language disorder, and hearing loss. Individuals with larger deletions in this region have also been reported to display intellectual disability and autism.
Identifier: ORPHA:251061
Parent terms: is a Partial deletion of the long arm of chromosome 7 syndrome
